microRNA set: TEF
Species: Homo sapiens
Database: miEAA, miRTarBase mature

microRNAs (44):
hsa-miR-519c-5p, hsa-miR-125a-5p, hsa-miR-518f-5p, hsa-miR-7703, hsa-miR-518d-5p, hsa-miR-25-3p, hsa-miR-4325, hsa-miR-523-5p, hsa-miR-92a-3p, hsa-miR-499b-3p, hsa-miR-1260a, hsa-miR-181b-5p, hsa-miR-181a-5p, hsa-miR-519a-5p, hsa-miR-499a-3p, hsa-miR-4777-5p, hsa-miR-181d-5p, hsa-miR-32-5p, hsa-miR-4282, hsa-miR-363-3p, hsa-miR-92b-3p, hsa-miR-526a-5p, hsa-miR-4667-3p, hsa-miR-8067, hsa-miR-522-5p,
hsa-miR-137-3p, hsa-miR-642a-5p, hsa-miR-1470, hsa-miR-6508-5p, hsa-miR-1224-3p, hsa-miR-4524a-5p, hsa-miR-4524b-5p, hsa-miR-1260b, hsa-miR-4262, hsa-miR-4766-5p, hsa-miR-367-3p, hsa-miR-520c-5p, hsa-miR-181c-5p, hsa-miR-532-3p, hsa-miR-125b-5p, hsa-miR-374b-3p, hsa-miR-519b-5p, hsa-miR-186-5p, hsa-miR-518e-5p
